# thermoception

Organism: Canis lupus familiaris
Source: Gene Ontology annotations
Aspect: biological process
Evidence codes: IBA biological aspect of ancestor

The series of events required for an organism to receive a temperature stimulus, convert it to a molecular signal, and recognize and characterize the signal. Thermoception in larger animals is mainly done in the skin; mammals have at least two types of sensor, for detecting heat (temperatures above body temperature) and cold (temperatures below body temperature).

Genes annotated directly (2):
- TRPA1 (transient receptor potential cation channel subfamily A member 1): involved in, IBA
- TRPM8 (transient receptor potential cation channel subfamily M member 8): involved in, IBA

Further genes annotated to more specific terms (1):
GRIK2

Identifier: GO:0050955
Synonyms: thermoreception
Parent terms: is a sensory perception of temperature stimulus
Child terms with annotated genes: detection of temperature stimulus involved in thermoception (1); sensory perception of cold stimulus (1)
